Organism: Mus musculus
Source: MSigDB 2026.2.Mm, GO biological process

Members (9):
Pde4d Calm3 Calm2 Cav1 Gjd3 Irx3 Sri Hrc Calm1

Gene set: GOBP_REGULATION_OF_CELL_COMMUNICATION_BY_ELECTRICAL_COUPLING_INVOLVED_IN_CARDIAC_CONDUCTION
regulation of cell communication by electrical coupling involved in cardiac conduction
Exact source: GO:1901844
